PMC10352428-18 2023 4859 MOESM6 ESM.pdf-3-KDR KDR
Homo sapiens, Enrichr library Rummagene kinases

Study: PMC10352428
Set type: gene sets mined from supplementary tables of open-access papers
Resource: https://rummagene.com/

Genes (48):
MGP, LAPTM4A, KIAA2013, MMP14, LEMD3, LRP8, LARP4B, MYBBP1A, LAMA4, MSMO1, MRPL15, KIRREL1, MRPS16, MAP1LC3B2, LRP10, MTA2, MFAP3, MAP1LC3B, MRTO4, NDFIP1, NUCLEOLIN, NCOA4, NAT10, NDFIP2, MGAT4B,
MXRA8, MRPS28, MGAT1, KHSRP, LYAR, MED17, MTREX, LGALS8, NBR1, KEAP1, MPZL1, MGAT2, MTA1, MPHOSPH10, LRRC32, MBD3, MITD1, NCOA5, LDLR, MRPS23, MYCT1, LRP12, MMRN2
